GO term: retrograde axonal transport of mitochondrion
Species: Bos taurus
Database: Gene Ontology annotations
Description: The directed movement of mitochondria along microtubules in axons towards the cell body and away from the presynapse.
Identifier: GO:0098958
Synonyms: retrograde axon transport of mitochondria
Parent terms: is a retrograde axonal transport; is a axonal transport of mitochondrion
Aspect: biological process
Evidence codes: IBA biological aspect of ancestor

Genes annotated directly (1):
- ACTR10 (actin related protein 10): involved in, IBA
